Organism: Drosophila melanogaster
Source: Alliance of Genome Resources disease annotations
Evidence codes: IEA electronic annotation

Associated genes (1):
- opa (odd paired): implicated via orthology, IEA based on ZIC3 (Hsa)

Disease: X-linked VACTERL association
A VACTERL association that has material basis in mutation in the ZIC3 gene on chromosome Xq26.3 or the FANCB gene on chromosome Xp22.2.
Identifier: DOID:0111766
Synonyms: VACTERL/VATER Association with Hydrocephalus; VACTERL association with hydrocephaly; VACTERL association with hydrocephaly, X-linked; VACTERL ASSOCIATION, X-LINKED, WITH OR WITHOUT HYDROCEPHALUS; VACTERL-H; VACTERL-H, X-Linked
Parent terms: is a X-linked recessive disease; is a hydrocephalus; is a VACTERL association; is a Macrocephaly
